Organism: Homo sapiens
Source: ChEA3 tissue library, pancreas
Content: genes co-expressed with the factor in samples of this tissue

Co-expressed genes (300):
H4C5, H2BC8, RP1-34B20.21, RIMBP3C, TTN, UNC13C, CCDC141, MGA, H2BC18, CSMD3, TET1, H2BC10, H3C13, N4BP2, H1-5, OR4E1, H2AC12, H2AC7, RO60, IRGQ, H2BC6, POMK, ZNF850, H4C2, H3C8,
ARHGAP28, H3C7, ZNF813, H3C15, H3C14, H4C4, TTC6, H4C11, ZNF460, CDKAL1, H2AC13, FAT3, AKR1D1, H3C12, SLC22A6, ALDH6A1, ZNF765, TULP4, ZNF644, TOR1AIP2, RP11-366M4.19, ZNF549, TRIM71, ZFP42, CRHBP,
PHACTR2, H2BC13, SENP5, PLA2G12B, H3C6, H2BC4, ZNF543, ZBTB37, ZNF426, BRWD1, ZNF286A, SLC2A7, ZNF525, TPM3P9, PLG, ANKRD36BP2, PIK3R3, OR4K8P, ZNF418, ACVR2B, ZSWIM5P3, ZNF557, ZNF431, ZNF121, NR6A1,
ZNF451, H2BC5, H4C16, TBL1XR1, CEP192, LRP2, RPS3AP42, ZNF611, SNX19P1, FMO5, ERCC6L2, UNC93A, H2BC15, COL19A1, HYCC1, H1-4, RP11-41L14.1, ZNF560, ZNF649, APOA2, C8orf34, DPYS, PUS7L, SYNE3, ZNF268,
MYO9A, METTL25, TRPV5, HAO2, OIT3, SLC22A7, KALRN, CTD-2265D6.2, PGAM1P9, TLN2, OR2A5, APOC1, EVI5, OR4E2, BIRC6, SYNE1, EGFLAM, NBAS, R3HDM2P1, ZNF445, RNF152, KANSL1L, OR4K7P, SOAT2, H3C4,
SESN3, SMLR1, TRPC5, APOB, CLDN19, SMAD2, ELF2, PLSCR5, H1-2, ARHGAP5, H2AC21, DOCK1, FLRT3, RGS8, PRTG, DENND2C, XKRX, YPEL4, H2AC11, ZNF470, ZNF701, ASGR2, ZNF225, CDC42EP3P1, WNK3,
RELL1, B3GALT1, SLC18A1, ZNF808, PTPN5, ZNF528, AFF2, CDK13, ADGRD1, TRIM24, H2AC8, MSANTD3-TMEFF1, ZSCAN29, MTARC1, USP33, ZNF28, CECR2, GDAP2, ZNF730, MTTP, SALL4, MAN1A2, PARGP1, DNAH14, SMG1P7,
MDM2, ZNF329, H3C2, DMD, CHN2, RP11-275A14.1, SANBR, H4C8, MIB1, H2AC4, SHPRH, PPIP5K2, CEP78, CCDC180, APAF1, H3C1, ZNF714, GHR, RP11-174F8.1, CEP350, ZNF101, ADGRV1, RP11-497H16.5, PGA4, SPECC1,
UBXN2A, ZNF788P, INMT, ZNF347, RP11-366M4.14, PLCG2, WHAMMP3, CNTNAP4, F2, UTRN, ZNF675, SLC51A, ZNF625, RABGAP1L, SACK1F, H2BC7, GXYLT1P3, ZNF417, TMEM215, ABRAXAS1, SLC1A6, KCNH5, USP46, ZBTB10, ZNF490,
FAM151A, ZNF587B, H2AC20, DPYSL2, H4C6, APOC2, ZNF3, STXBP4, LIN28B, ITK, SETX, SLC60A2, MTRNR2L11, COLEC12, H2AC17, CPN1, KLHL6, OR4K15, ADAMTS19, H2BC9, ZBTB46, ZNF614, HECW2, ZNF250, TNRC18P1,
SCML4, ADAM3B, FBXW7, DNMT3A, FABP1, CTB-179I1.2, FER, NCAPD2P1, TCEANC, ZNF660, CDH7, ZNF551, ITPRID1, ATM, DDHD1, AFG2A, SLC2A5, TESPA1, FEM1A, AC012078.2, SELENOP, ZBTB8B, ZNF816, ULK4, ZNF234,
ZNF766, FGGY, TIGD1, RBM15, AKAP5, ATAD2B, MTRNR2L1, ZNF394, H1-3, GLDC, ZNF542P, RNFT2, CEP43, ODC1, PLLP, RP11-62G11.1, ZDBF2, AP4S1, RP11-304C16.3, ABCA1, EFCAB12, LIN7C, PIK3R1, CDKL5, SUGT1

Transcription factor: ZNF124 (zinc finger protein 124)
